Human papillomavirus type 60 replication protein E1 (gene: E1)
Homo sapiens, Enrichr library Virus-Host PPI P-HIPSTer 2020

Set type: human proteins that interact, or are predicted to interact, with a virus or viral protein
Resource: http://phipster.org/

Genes (29):
ATM, BRCA1, CTNNB1, ELAVL1, FN1, GRB2, ITGA4, NPM1, RAD23B, SFN, SQSTM1, SRC, STAT1, STAT3, SUMO1, TARS1, TERF1, TERF2, TK1, TRIM28, UBC, VCAM1, VCP, YWHAB, YWHAE,
YWHAG, YWHAH, YWHAQ, YWHAZ
